# PMC2810662-gb-2009-10-11-r121-S6.XLSX-Sheet2-ELK1 ELK1

Organism: Homo sapiens
Source: Enrichr library Rummagene transcription factors
Set type: gene sets mined from supplementary tables of open-access papers
Resource: https://rummagene.com/

Genes (11):
- BCL6 (BCL6 transcription repressor)
- EGR1 (early growth response 1)
- IRF8 (interferon regulatory factor 8)
- MAFB (MAF bZIP transcription factor B)
- NFATC2 (nuclear factor of activated T cells 2)
- PPARD (peroxisome proliferator activated receptor delta)
- PPARG (peroxisome proliferator activated receptor gamma)
- PRDM1 (PR/SET domain 1)
- RARG (retinoic acid receptor gamma)
- RREB1 (ras responsive element binding protein 1)
- STAT1 (signal transducer and activator of transcription 1)

Study: PMC2810662
